# GO0032321 positive regulation of rho gtpase activity

Organism: Mus musculus
Source: miEAA, miRWalk GO mature

microRNAs (7):
mmu-miR-17-5p, mmu-miR-15a-5p, mmu-miR-122-5p, mmu-let-7b-5p, mmu-miR-16-5p, mmu-miR-34b-5p, mmu-miR-124-3p
